Organism: Homo sapiens
Source: Harmonizome dataset GO Biological Process Annotations 2015
Set type: biological process

Genes (34):
- NR2F2 (nuclear receptor subfamily 2 group F member 2)
- STOX2 (storkhead box 2)
- APOL2 (apolipoprotein L2)
- DSG1 (desmoglein 1)
- MEN1 (menin 1)
- IHH (Indian hedgehog signaling molecule)
- TMED2 (transmembrane p24 trafficking protein 2)
- NPFF (neuropeptide FF-amide peptide precursor)
- MED1 (mediator complex subunit 1)
- CCL2 (C-C motif chemokine ligand 2)
- CNR1 (cannabinoid receptor 1)
- AGRP (agouti related neuropeptide)
- NODAL (nodal growth differentiation factor)
- ITGA3 (integrin subunit alpha 3)
- VDR (vitamin D receptor)
- ANGPT2 (angiopoietin 2)
- RXRA (retinoid X receptor alpha)
- ITGB1 (integrin subunit beta 1)
- ARG1 (arginase 1)
- CYP11A1 (cytochrome P450 family 11 subfamily A member 1)
- DAZAP1 (DAZ associated protein 1)
- ACE2 (angiotensin converting enzyme 2)
- UBE2A (ubiquitin conjugating enzyme E2 A)
- KPNA6 (karyopherin subunit alpha 6)
- RXRB (retinoid X receptor beta)
- PLA2G6 (phospholipase A2 group VI)
- PRDM1 (PR/SET domain 1)
- HMX3 (H6 family homeobox 3)
- PRDX3 (peroxiredoxin 3)
- AKT1 (AKT serine/threonine kinase 1)
- ADCY7 (adenylate cyclase 7)
- DSG2 (desmoglein 2)
- PPAT (phosphoribosyl pyrophosphate amidotransferase)
- ESR1 (estrogen receptor 1)

Gene list: maternal process involved in female pregnancy
A reproductive process occurring in the mother that allows an embryo or fetus to develop within it. (Gene Ontology, GO_0060135)
Link: http://amigo.geneontology.org/amigo/term/GO:0060135
